# CENPBD1 (CENPB DNA-binding domain containing 1, pseudogene)

Organism: Homo sapiens
Source: ChEA3 tissue library, skin
Content: genes co-expressed with the factor in samples of this tissue

Co-expressed genes (300):
SLC25A34, ARL16, EID2B, POLN, CINP, MTCO1P25, AC073551.1, LGSN, SLC12A3, C12orf43, HSCB, PBOV1, PDCD6IPP2, RP11-566K19.12, AC027612.6, AC110926.4, IZUMO1, IZUMO2, HMGB1P39, BUD31, ACTG1P9, COPS6, CMB9-22P13.1, MRPS17P1, RP13-198D9.4,
AC012454.4, FAIM, ARHGDIG, RP11-124D2.7, SLC25A21, NMUR1, RP11-58E21.1, MIOX, LRRC37A5P, SPACA9, CYP3A43, RP11-1016B18.1, RPS6P20, RP11-339B9.1, ZIM3, RP11-231P20.6, RP11-809N15.3, AAMDC, CTD-2521M24.4, BCL2L15, VENTX, SCIMP, AL353898.1, FRMPD3, SIGLEC11,
SCNM1, RP5-1198O20.5, RP11-310N16.1, PCDHGA1, CCDC24, MRPS21, RP11-175P13.3, CHURC1-FNTB, SWSAP1, PARK7, TMEM208, TBC1D27P, SLC7A9, CUTA, APOC1P1, MDS2, RP11-229P13.2, IFT43, NYAP2, SPATA31A7, SLC36A3, ADGRD2, RP11-805L22.2, AARD, FFAR4,
TMEM105, GTF2IP7, CPT1C, ZNF835, IL10, VSTM1, IGHVII-20-3, NOS2P3, VSIG1, NDUFAF2, AL354828.2, KCTD19, LY6G5C, RP11-153I24.5, SPAG7, PDILT, PRAM1, C1orf167, ATP1A4, RP11-597G23.1, NDUFA3, ZNF567, NDUFA7, VWCE, RP11-331G2.6,
WDR45, NMNAT1, RTL8A, LGALS1, AZU1, PSPN, LRRC37A9P, SH3BGRL3, COX7A1, NDUFAF3, METTL6, MRPL40, STMND1, SLC26A8, AC156455.2, AC016712.1, BOLA3, NR1I3, ABHD1, LINC03042, SDR39U1, NDUFS6, MYCBPAP, ADRA1A, COA3,
AC009967.3, YWHAQP5, CYP8B1, RP11-333E13.4, EIF3EP2, CCDC159, DGUOK, NDUFS8, PSMB6, PSMD9, TBXA2R, CREB3, CATIP, ATP6V0D2, KLC4, TMEM239, SLAMF6, C6orf163, HAMP, AP006285.1, AP006285.2, RP11-687F6.4, CD22, NICN1, CDH18,
RP11-209M4.1, APTX, SLIRP, LILRA2, TMEM266, CEACAM22P, RP11-347C12.3, KRT18P59, PMCHL1, UQCR11, AC074019.2, PSMB5, TERB1, RP11-586D19.1, SLC39A4, SERF1A, ZNF385C, BNIP3P28, C16orf95, SLIRP-OT1, AC005176.2, RP11-270M14.1, CCNB3P1, BSND, CFAP97D1,
ATP5F1EP2, IFITM2, RP11-36C20.1, AK1, STX8, AC105339.1, PPIB, PDZD7, MT-CO2, LRRC36, SLC25A53, PRSS40A, MRPS17, LAMTOR2, ARHGAP42P5, MSANTD1, ALKBH4, ZNF843, PIGBOS1, ABHD11, ATP5MC1, GRM6, CABP4, TMEM145, DIRAS2,
AL360294.1, MRPL27, TAF8, ALKBH3, NDUFB2, PBLD, CTC-543D15.1, ASB18, ZDHHC8BP, MYL12B, DAND5, NDUFA6, RP11-346I3.2, SERPINB6, PRR27, SNRPA1, IFT22, SS18L2, SVOP, GAPDHP72, BEND2, IFT25, MRPS24, POLR2I, MINAR2,
LRTOMT, CTD-3105H18.18, TCF23, AQP6, IQCC, C2orf92, RPL21P10, OLA1P2, CCDC142, PNLIPRP1, CLEC3A, MRPL22, NDUFC1, MTFR1L, DOCK8-AS1, SNRNP35, EXOC3L2, RP11-234A1.1, ACOXL, MRPL36, TACO1, CCDC62, SLC51A, ZNF584, RP11-23E10.4,
KRT18P11, CNBD2, SRP14, WBP2NL, RP1-217P22.2, FLT3LG, NDUFV2P1, ABCC6, POLR2L, FLJ42102, NDE1P2, MEFV, TXN2, TRAPPC2L, RP11-624J6.2, ARL11, SLC22A11, LRMDA, SLC13A5, GAPDHP1, CATSPER2P1, ONECUT3, FRRS1L, SPIB, PLA2G2C,
CREG2, CIDECP1, GJD4, PLPP5, CTRC, CNPY4, C14orf119, HMGB1P8, SYP, RP11-428G5.7, AC019109.1, AL049794.1, APOBEC3F, OST4, F2RL3, RP11-480I12.9, NEXN, C15orf61, EEF1A1P8, DYRK4, NEDD8, AL596220.1, INGX, SRARP, WDR83OS
